microRNA set: GO0060038 cardiac muscle cell proliferation
Species: Mus musculus
Database: miEAA, miRWalk GO mature

microRNAs (10):
- mmu-let-7b-5p
- mmu-miR-146a-5p
- mmu-miR-181a-5p
- mmu-miR-200a-3p
- mmu-miR-324-3p
- mmu-miR-340-5p
- mmu-miR-34a-5p
- mmu-miR-362-5p
- mmu-miR-7b-5p
- mmu-miR-9-5p
